aminohippuric acid
Homo sapiens, DSigDB

Evidence: ChEMBL activity

Targets (1):
- MAPT (microtubule associated protein tau): Potency 31622.8 nM
